Gene list: GTF3C2-AS1
Species: Homo sapiens
Database: Enrichr library lncHUB lncRNA Co-Expression
Set type: genes whose expression correlates most with the named gene across public RNA-seq samples
Resource: https://amp.pharm.mssm.edu/lnchub/

Genes (100):
- TGS1 (trimethylguanosine synthase 1)
- SENP1 (SUMO specific peptidase 1)
- RRP1B (ribosomal RNA processing 1B)
- POM121C (POM121 transmembrane nucleoporin C)
- NDC1 (NDC1 transmembrane nucleoporin)
- WDR43 (WD repeat domain 43)
- HUWE1 (HECT, UBA and WWE domain containing E3 ubiquitin protein ligase 1)
- NUP160 (nucleoporin 160)
- MFSD11 (major facilitator superfamily domain containing 11)
- USP42 (ubiquitin specific peptidase 42)
- NUP205 (nucleoporin 205)
- FBXL18 (F-box and leucine rich repeat protein 18)
- NAA25 (N-alpha-acetyltransferase 25, NatB auxiliary subunit)
- SF3B3 (splicing factor 3b subunit 3)
- GTF3C3 (general transcription factor IIIC subunit 3)
- PPRC1 (PPARG related coactivator 1)
- ZFP91-CNTF (ZFP91-CNTF readthrough (NMD candidate))
- UBN1 (ubinuclein 1)
- FANCD2OS (FANCD2 opposite strand)
- TICRR (TOPBP1 interacting checkpoint and replication regulator)
- TET3 (tet methylcytosine dioxygenase 3)
- PRPF40A (pre-mRNA processing factor 40A)
- TTF2 (transcription termination factor 2)
- ESPL1 (extra spindle pole bodies like 1, separase)
- MCM8 (minichromosome maintenance 8 homologous recombination repair factor)
- ZBED4 (zinc finger BED-type containing 4)
- MSH2 (mutS homolog 2)
- NUP155 (nucleoporin 155)
- QTRT2 (queuine tRNA-ribosyltransferase accessory subunit 2)
- RFWD3 (ring finger and WD repeat domain 3)
- PNPT1 (polyribonucleotide nucleotidyltransferase 1)
- POLR1B (RNA polymerase I subunit B)
- PDCD11 (programmed cell death 11)
- ANAPC1 (anaphase promoting complex subunit 1)
- DHX37 (DEAH-box helicase 37)
- CENPA (centromere protein A)
- UBAP2 (ubiquitin associated protein 2)
- EP300 (EP300 lysine acetyltransferase)
- BLTP3A (bridge-like lipid transfer protein family member 3A)
- PRRC2A (proline rich coiled-coil 2A)
- UBE4B (ubiquitination factor E4B)
- URB2 (URB2 ribosome biogenesis homolog)
- SLC30A6 (solute carrier family 30 member 6)
- CNOT1 (CCR4-NOT transcription complex subunit 1)
- PRKDC (protein kinase, DNA-activated, catalytic subunit)
- ZBTB39 (zinc finger and BTB domain containing 39)
- ZFP64 (ZFP64 zinc finger protein)
- GART (phosphoribosylglycinamide formyltransferase, phosphoribosylglycinamide synthetase, phosphoribosylaminoimidazole synthetase)
- HCFC1 (host cell factor C1)
- PRR14L (proline rich 14 like)
- NUP153 (nucleoporin 153)
- GTF3C2 (general transcription factor IIIC subunit 2)
- CEP85 (centrosomal protein 85)
- TAF2 (TATA-box binding protein associated factor 2)
- NUP98 (nucleoporin 98 and 96 precursor)
- DDX21 (DExD-box helicase 21)
- DHX9 (DExH-box helicase 9)
- CLSPN (claspin)
- STIL (STIL centriolar assembly protein)
- RBM12 (RNA binding motif protein 12)
- LRPPRC (leucine rich pentatricopeptide repeat containing)
- MARS2 (methionyl-tRNA synthetase 2, mitochondrial)
- CSNK2A3 (casein kinase 2 alpha 3)
- POLR1A (RNA polymerase I subunit A)
- GNL3L (G protein nucleolar 3 like)
- PSME3 (proteasome activator subunit 3)
- SMARCC1 (SWI/SNF related BAF chromatin remodeling complex subunit C1)
- ASXL2 (ASXL transcriptional regulator 2)
- PUS7 (pseudouridine synthase 7)
- CAD (carbamoyl-phosphate synthetase 2, aspartate transcarbamylase, and dihydroorotase)
- HARBI1 (harbinger transposase derived 1)
- XPO1 (exportin 1)
- EIF4G1 (eukaryotic translation initiation factor 4 gamma 1)
- B3GALNT2 (beta-1,3-N-acetylgalactosaminyltransferase 2)
- TOPBP1 (DNA topoisomerase II binding protein 1)
- ZC3HAV1L (ZC3HAV1 like)
- TMEM185B (transmembrane protein 185B)
- TCF20 (transcription factor 20)
- NCAPH (non-SMC condensin I complex subunit H)
- DPH2 (diphthamide biosynthesis 2)
- BUB1 (BUB1 mitotic checkpoint serine/threonine kinase)
- ATXN2L (ataxin 2 like)
- DCAF1 (DDB1 and CUL4 associated factor 1)
- RNASEH1 (ribonuclease H1)
- GCN1 (GCN1 activator of EIF2AK4)
- HASPIN (histone H3 associated protein kinase)
- UBAP2L (ubiquitin associated protein 2 like)
- ZNF142 (zinc finger protein 142)
- INCENP (inner centromere protein)
- XPO5 (exportin 5)
- XRCC2 (X-ray repair cross complementing 2)
- NOLC1 (nucleolar and coiled-body phosphoprotein 1)
- SAP130 (Sin3A associated protein 130)
- CIP2A (cellular inhibitor of PP2A)
- SNRNP200 (small nuclear ribonucleoprotein U5 subunit 200)
- EP400 (E1A binding protein p400)
- DARS2 (aspartyl-tRNA synthetase 2, mitochondrial)
- BAZ2A (bromodomain adjacent to zinc finger domain 2A)
- RBM14 (RNA binding motif protein 14)
- NCAPD2 (non-SMC condensin I complex subunit D2)
